# COPS2 (COP9 signalosome subunit 2)

Organism: Homo sapiens
Source: TFLink, small- and large-scale evidence

Targets (2):
MSMO1, SREBF2
